Disease: bilateral parasagittal parieto-occipital polymicrogyria
Species: Saccharomyces cerevisiae S288C
Database: Alliance of Genome Resources disease annotations
Description: A polymicrogyria that is characterized by bilateral malformation of cortical development, centered around the parasagittal and mesial aspects of the parietooccipital cortex and that has material basis in homozygous mutation in the FIG4 gene on chromosome 6q21.
Identifier: DOID:0080923
Synonyms: BTOP; Polymicrogyria, Bilateral Occipital; POLYMICROGYRIA, BILATERAL TEMPOROOCCIPITAL
Parent terms: is a autosomal recessive disease; is a polymicrogyria
Evidence codes: IEA electronic annotation; ISS sequence or structural similarity

Associated genes (1):
- FIG4 (phosphatidylinositol-3,5-bisphosphate 5-phosphatase): implicated via orthology, IEA based on FIG4 (Hsa) | implicated, ISS based on FIG4 (Hsa) PMID:37509182
